Gene list: cellular response to alcohol
Species: Homo sapiens
Database: Harmonizome dataset GO Biological Process Annotations 2015
Description: Any process that results in a change in state or activity of a cell (in terms of movement, secretion, enzyme production, gene expression, etc.) as a result of an alcohol stimulus. (Gene Ontology, GO_0097306)
Link: http://amigo.geneontology.org/amigo/term/GO:0097306
Set type: biological process

Genes (74):
- AACS (acetoacetyl-CoA synthetase)
- ABCA1 (ATP binding cassette subfamily A member 1)
- ADCY7 (adenylate cyclase 7)
- AGTR2 (angiotensin II receptor type 2)
- APOE (apolipoprotein E)
- AQP1 (aquaporin 1 (Colton blood group))
- AQP4 (aquaporin 4)
- ARG1 (arginase 1)
- ASS1 (argininosuccinate synthase 1)
- BGLAP (bone gamma-carboxyglutamate protein)
- BRCA1 (BRCA1 DNA repair associated)
- CASP9 (caspase 9)
- CCDC62 (coiled-coil domain containing 62)
- CCL2 (C-C motif chemokine ligand 2)
- CCL7 (C-C motif chemokine ligand 7)
- CDH1 (cadherin 1)
- CRH (corticotropin releasing hormone)
- CRHBP (corticotropin releasing hormone binding protein)
- CTNNA1 (catenin alpha 1)
- CTNNB1 (catenin beta 1)
- CYP7A1 (cytochrome P450 family 7 subfamily A member 1)
- DYNAP (dynactin associated protein)
- EGFR (epidermal growth factor receptor)
- ELK1 (ETS transcription factor ELK1)
- ESR1 (estrogen receptor 1)
- FBXO32 (F-box protein 32)
- FECH (ferrochelatase)
- GPER1 (G protein-coupled estrogen receptor 1)
- GPLD1 (glycosylphosphatidylinositol specific phospholipase D1)
- H2AZ1 (H2A.Z variant histone 1)
- HMGCS1 (3-hydroxy-3-methylglutaryl-CoA synthase 1)
- IL10 (interleukin 10)
- IL15 (interleukin 15)
- IL6 (interleukin 6)
- INHBA (inhibin subunit beta A)
- ITGB1 (integrin subunit beta 1)
- ITPR2 (inositol 1,4,5-trisphosphate receptor type 2)
- JUP (junction plakoglobin)
- KAT5 (lysine acetyltransferase 5)
- KLF9 (KLF transcription factor 9)
- LRP6 (LDL receptor related protein 6)
- LRP8 (LDL receptor related protein 8)
- MLC1 (modulator of VRAC current 1)
- MSTN (myostatin)
- MSX2 (msh homeobox 2)
- MYOD1 (myogenic differentiation 1)
- MYOG (myogenin)
- OSBPL7 (oxysterol binding protein like 7)
- PLAT (plasminogen activator, tissue type)
- PRKAA1 (protein kinase AMP-activated catalytic subunit alpha 1)
- PRKCE (protein kinase C epsilon)
- PTCH1 (patched 1)
- RAMP3 (receptor activity modifying protein 3)
- RORA (RAR related orphan receptor A)
- RORC (RAR related orphan receptor C)
- RUVBL2 (RuvB like AAA ATPase 2)
- SERPINF1 (serpin family F member 1)
- SFRP1 (secreted frizzled related protein 1)
- SMO (smoothened, frizzled class receptor)
- SMYD3 (SET and MYND domain containing 3)
- SOD2 (superoxide dismutase 2)
- SSTR1 (somatostatin receptor 1)
- SSTR2 (somatostatin receptor 2)
- SSTR3 (somatostatin receptor 3)
- SSTR5 (somatostatin receptor 5)
- STAR (steroidogenic acute regulatory protein)
- TFAP4 (transcription factor AP-4)
- TGFB1 (transforming growth factor beta 1)
- TNC (tenascin C)
- TNFRSF1A (TNF receptor superfamily member 1A)
- TP53INP1 (tumor protein p53 inducible nuclear protein 1)
- TRIM63 (tripartite motif containing 63)
- UGT1A1 (UDP glucuronosyltransferase family 1 member A1)
- ZNF703 (zinc finger protein 703)
